Gene set: EPLC272H LUNG
Species: Homo sapiens
Database: Enrichr library Cancer Cell Line Encyclopedia
Set type: genes highly expressed in a cancer cell line relative to other lines
Resource: https://portals.broadinstitute.org/ccle/home

Genes (173):
LINC03122, EGFLAM-AS2, KRABD1-AS1, CXCL6, SPATA32, PKP1, SLC5A2, RELT, LOC100505851, CARMIL2, SUN5, DEFB132, LOC282980, NTSR2, PTHLH, SSTR5, LOC151484, LOC100506403, MBL1P, TAS2R40, VWA3A, LOC147646, SPRR4, LOC100506907, EXOC3L2,
LOC100506371, FNDC8, TPCN2, SPRR1B, MROH2B, CFAP251, C20orf202, UTS2R, IL1B, NPTX2, LOC338588, LRRC52, HOXB1, HS3ST2, LOC643923, TRBV10-2, CIMAP1A, SYT14, DUOXA1, NPPB, LRRC55, MYH16, CCDC13, HIVEP3, ZNF366,
AMZ1, TNF, LOC150197, LRRC3, LOC151171, SNORA71B, CCL7, RLF, TSSK2, DEFB118, SPMAP2, ANO1, MMP25, S100A8, LOC285326, LTO1, MGC34800, OSBP2, GRIP2, LOC100652911, LINC00486, SPEF1, IGHMBP2, MYL10, LINC00410,
PRDM10-DT, SERPINA1, LOC100507408, SMCO1, OR2F1, B3GNT4, XDH, C3orf22, S100A12, CRHR2, ANAPC15, BSND, PCDHGA9, KIF2B, LOC100130264, KCNJ15, ZSCAN25, GPR32, FAM181B, PGLYRP3, CLCA3P, LOC100506527, IRX1, LOC100505839, COL17A1,
LOC441025, HTR3B, HCG4, MYOCD, DHH, ASB10, KRT6A, ZSWIM2, ASB2, PAPPA, IL36G, PCDHGB6, FHIP1A, LHX5, KRT5, LOC338963, LOC100505835, LOC100506557, TLR2, IL18BP, DNAJC2, ARTN, LOC100507300, KRT6C, MRPL21,
ORC5, LOC100507513, S100A7A, KRT6B, SV2B, LOC100506419, GTPBP10, TEX55, RHCG, PRSS37, PRSS58, TTLL2, LAMTOR1, MGC44328, ALKBH4, LOC100628307, LINC00301, SPO11, ZSCAN21, LOC100505515, ZNF469, TACR3, LOC286442, CST13P, PRSS54,
LOC100506231, TMEM151A, OR5I1, FANCD2OS, ZP4, GPRC6A, SPRR2G, IL24, SPRR2A, LOC100506219, OR1D2, TEDDM1, SEPTIN12, RNASE7, LINC00615, CSF2, AVPR1B, CFAP58, RAB3IL1, LOC100506089, PRDM14, IL1A, PI3
